Organism: Mus musculus
Source: Enrichr library MGI Mammalian Phenotype 2017
Set type: genes associated with a phenotype

Genes (20):
- Arpp21 (cyclic AMP-regulated phosphoprotein, 21)
- Bace1 (beta-site APP cleaving enzyme 1)
- Cacna1a (calcium channel, voltage-dependent, P/Q type, alpha 1A subunit)
- Cacna1b (calcium channel, voltage-dependent, N type, alpha 1B subunit)
- Cacna1h (calcium channel, voltage-dependent, T type, alpha 1H subunit)
- Cacnb3 (calcium channel, voltage-dependent, beta 3 subunit)
- Chrna3 (cholinergic receptor, nicotinic, alpha polypeptide 3)
- Dpp6 (dipeptidylpeptidase 6)
- Glra1 (glycine receptor, alpha 1 subunit)
- Gnao1 (guanine nucleotide binding protein, alpha O)
- Kcna2 (potassium voltage-gated channel, shaker-related subfamily, member 2)
- Kcnd2 (potassium voltage-gated channel, Shal-related family, member 2)
- Kcnip3 (Kv channel interacting protein 3, calsenilin)
- Kcnma1 (potassium large conductance calcium-activated channel, subfamily M, alpha member 1)
- Nalcn (sodium leak channel, non-selective)
- Ptpre (protein tyrosine phosphatase receptor type E)
- Scn11a (sodium channel, voltage-gated, type XI, alpha)
- Slc8a3 (solute carrier family 8 (sodium/calcium exchanger), member 3)
- Trpm1 (transient receptor potential cation channel, subfamily M, member 1)
- Trpm7 (transient receptor potential cation channel, subfamily M, member 7)

Gene list: MP:0003484 abnormal channel response
